pyrimidine nucleoside catabolic process
Homo sapiens, Gene Ontology annotations

The chemical reactions and pathways resulting in the breakdown of one of a family of organic molecules consisting of a pyrimidine base covalently bonded to a sugar ribose (a ribonucleoside) or deoxyribose (a deoxyribonucleoside).

Identifier: GO:0046135
Synonyms: pyrimidine nucleoside breakdown; pyrimidine nucleoside catabolism; pyrimidine nucleoside degradation
Parent terms: is a pyrimidine nucleoside metabolic process; is a nucleoside catabolic process; is a pyrimidine-containing compound catabolic process
Child terms with annotated genes: pyrimidine deoxyribonucleoside catabolic process (1); pyrimidine ribonucleoside catabolic process (2)
Aspect: biological process
Evidence codes: IMP mutant phenotype

Genes annotated directly (1):
- UPB1 (beta-ureidopropionase 1): involved in, IMP PMID:22525402

Further genes annotated to more specific terms (3):
UPP1 UPP2 CDA
